Organism: Homo sapiens
Source: TransmiR v3, literature

Activated microRNAs (3):
- hsa-mir-122: PMID 23703729
- hsa-mir-143: PMID 26311719
- hsa-mir-145: PMID 26311719

Repressed microRNAs (2):
- hsa-mir-193a: PMID 21670079
- hsa-mir-193: PMID 24963038

Transcription factor: RXRA (retinoid X receptor alpha)
